GO term: protein phosphatase 2A binding
Species: Canis lupus familiaris
Database: Gene Ontology annotations
Description: Binding to protein phosphatase 2A.
Identifier: GO:0051721
Parent terms: is a protein phosphatase binding
Aspect: molecular function
Evidence codes: IBA biological aspect of ancestor; IEA electronic annotation; ISS sequence or structural similarity

Genes annotated directly (2):
- ANKLE2 (ankyrin repeat and LEM domain containing 2): enables, IBA; IEA
- MASTL (microtubule associated serine/threonine kinase like): enables, ISS

Genes annotated directly: enables, IEA (11):
BCL2, CTTNBP2NL, GNA12, IGBP1, MFHAS1, PPME1, SMG5, SPHK1, STRN, STRN3, STRN4
